Pathway: L-cysteine degradation I
Species: Homo sapiens
Database: Biocyc, Enrichment Map gene sets
Identifier: CYSTEINE-DEG-PWY

Genes (2):
- CDO1 (cysteine dioxygenase type 1)
- GOT1 (glutamic-oxaloacetic transaminase 1)
